endometrial disease
Rattus norvegicus, Alliance of Genome Resources disease annotations

A uterine disease that is located in the endometrium.

Identifier: DOID:1005
Synonyms: endometrial diseases
Parent terms: is a uterine disease
Child terms with annotated genes: endometrial hyperplasia (11); endometritis (5); Endometrial Neoplasms (176)
Evidence codes: IAGP association of genotype and phenotype; IEA electronic annotation

Associated genes (55):
- Kras (KRAS proto-oncogene, GTPase): implicated via orthology, IEA based on KRAS (Hsa)
- Tp73 (tumor protein p73): implicated via orthology, IEA based on TP73 (Hsa)
- Rb1 (RB transcriptional corepressor 1): marker via orthology, IEA based on RB1 (Hsa)
- St14 (ST14 transmembrane serine protease matriptase): marker via orthology, IEA based on ST14 (Hsa)
- Ccnd1 (cyclin D1): marker via orthology, IEA based on CCND1 (Hsa)
- Lnpep (leucyl and cystinyl aminopeptidase): marker via orthology, IEA based on LNPEP (Hsa)
- Cd46l1 (CD46 molecule like 1): marker via orthology, IEA based on CD46 (Hsa)
- Cd44 (CD44 molecule): marker via orthology, IEA based on CD44 (Hsa) | implicated via orthology, IEA based on CD44 (Hsa)
- Egf (epidermal growth factor): marker via orthology, IEA based on EGF (Hsa)
- Fgfr2 (fibroblast growth factor receptor 2): implicated via orthology, IEA based on FGFR2 (Hsa)
- Hdac2 (histone deacetylase 2): marker via orthology, IEA based on HDAC2 (Hsa)
- Ogg1 (8-oxoguanine DNA glycosylase): implicated via orthology, IEA based on OGG1 (Hsa)
- Mmp2 (matrix metallopeptidase 2): marker via orthology, IEA based on MMP2 (Hsa)
- Cdk2 (cyclin dependent kinase 2): marker via orthology, IEA based on CDK2 (Hsa)
- Inha (inhibin subunit alpha): marker via orthology, IEA based on INHA (Hsa)
- Hdac1 (histone deacetylase 1): marker via orthology, IEA based on HDAC1 (Hsa)
- Jag1 (jagged canonical Notch ligand 1): marker via orthology, IEA based on JAG1 (Hsa)
- Erbb3 (erb-b2 receptor tyrosine kinase 3): marker via orthology, IEA based on ERBB3 (Hsa)
- Fhit (fragile histidine triad diadenosine triphosphatase): marker via orthology, IEA based on FHIT (Hsa)
- Erbb2 (erb-b2 receptor tyrosine kinase 2): implicated via orthology, IEA based on ERBB2 (Hsa) | marker via orthology, IEA based on ERBB2 (Hsa)
- Cdkn2b (cyclin-dependent kinase inhibitor 2B): marker via orthology, IEA based on CDKN2A (Hsa) | implicated via orthology, IEA based on CDKN2B (Hsa)
- Calb2 (calbindin 2): marker via orthology, IEA based on CALB2 (Hsa)
- Spink1l (serine peptidase inhibitor, Kazal type 1-like): marker via orthology, IEA based on SPINK1 (Hsa)
- Cdkn2a (cyclin-dependent kinase inhibitor 2A): marker via orthology, IEA based on CDKN2A (Hsa)
- Cd46 (CD46 molecule): marker via orthology, IEA based on CD46 (Hsa)
- Igfbp3 (insulin-like growth factor binding protein 3): marker via orthology, IEA based on IGFBP3 (Hsa)
- Cdkn1b (cyclin-dependent kinase inhibitor 1B): marker via orthology, IEA based on CDKN1B (Hsa)
- Phb1 (prohibitin 1): marker via orthology, IEA based on PHB1 (Hsa)
- Ctnnb1 (catenin beta 1): marker via orthology, IEA based on CTNNB1 (Hsa)
- Flt1 (Fms related receptor tyrosine kinase 1): marker via orthology, IEA based on FLT1 (Hsa)
- Mapk3 (mitogen activated protein kinase 3): implicated via orthology, IEA based on MAPK3 (Hsa)
- Spink1 (serine peptidase inhibitor, Kazal type 1): marker via orthology, IEA based on SPINK1 (Hsa)
- Phb1l2 (prohibitin 1 like 2): marker via orthology, IEA based on PHB1 (Hsa)
- Kdr (kinase insert domain receptor): marker via orthology, IEA based on KDR (Hsa)
- Stat3 (signal transducer and activator of transcription 3): marker via orthology, IEA based on STAT3 (Hsa)
- Timp3 (TIMP metallopeptidase inhibitor 3): marker via orthology, IEA based on TIMP3 (Hsa)
- Msh2 (mutS homolog 2): marker via orthology, IEA based on MSH2 (Hsa)
- Met (MET proto-oncogene, receptor tyrosine kinase): implicated, IAGP PMID:11719459
- Hdac1l (histone deacetylase 1-like): marker via orthology, IEA based on HDAC1 (Hsa)
- Pten (phosphatase and tensin homolog): marker via orthology, IEA based on PTEN (Hsa) | implicated via orthology, IEA based on PTEN (Hsa)
- Sult1a1 (sulfotransferase family 1A member 1): implicated via orthology, IEA based on SULT1A1 (Hsa)
- Dnmt3b (DNA methyltransferase 3 beta): marker via orthology, IEA based on DNMT3B (Hsa)
- Tert (telomerase reverse transcriptase): marker via orthology, IEA based on TERT (Hsa)
- Erbb4 (erb-b2 receptor tyrosine kinase 4): marker via orthology, IEA based on ERBB4 (Hsa)
- Bcl2 (BCL2, apoptosis regulator): marker via orthology, IEA based on BCL2 (Hsa)
- Ctnna1 (catenin alpha 1): marker via orthology, IEA based on CTNNA1 (Hsa)
- Pik3cb (phosphatidylinositol-4,5-bisphosphate 3-kinase, catalytic subunit beta): marker via orthology, IEA based on PIK3CB (Hsa)
- Cdkn1a (cyclin-dependent kinase inhibitor 1A): implicated via orthology, IEA based on CDKN1A (Hsa) | marker via orthology, IEA based on CDKN1A (Hsa)
- Cdk4 (cyclin-dependent kinase 4): marker via orthology, IEA based on CDK4 (Hsa)
- Skp2 (S-phase kinase associated protein 2): marker via orthology, IEA based on SKP2 (Hsa)
- Dnmt1 (DNA methyltransferase 1): marker via orthology, IEA based on DNMT1 (Hsa)
- Ercc2 (ERCC excision repair 2, TFIIH core complex helicase subunit): implicated via orthology, IEA based on ERCC2 (Hsa)
- Ptgs2 (prostaglandin-endoperoxide synthase 2): marker via orthology, IEA based on PTGS2 (Hsa)
- Gsk3b (glycogen synthase kinase 3 beta): implicated via orthology, IEA based on GSK3B (Hsa)
- Amhr2 (anti-Mullerian hormone receptor type 2): marker via orthology, IEA based on AMHR2 (Hsa)

Further genes annotated to more specific terms (156):
Smad7, Runx1, Cyp19a1, Sfnl1, Bmp4, Il1a, Wnt2, Sparc, Pdgfra, Khdc3, Wnt4, Cga, Foxo3, Top6bl, Mmp9, Smad3, Htra2, Pole, Ebag9, Braf, Apc, Tnfrsf1b, Jun, Comt, Lta,
Ptgs1, Hdac3, Ca9, Rnf43, Ncoa1, Smad2, Runx3, Ncor2, Tes, Wnt5a, Ar, Ccne1, Hrasl1, Egfr, Tgfbr3, Mre11, Kit, Cdh13, Casp7, Mir21, Chek2, Inhba, Cyp1a2, Hras, Cd9,
Mlh3, Brca2, Prkca, Eftud2, Ang, Rassf1, Gpx3, Mlh1, Jak1, Bag1, Spp1, Mmp7, Il10, Errfi1, Wt1, Aurkb, Tesl, Daxx, Kiss1, Eno2, Bst2, Tff1, Pdgfrb, H19, Hoxb13,
Notch1, Timp4, Cdc25b, Bsg, Sf3b1, Akt2, Timp1, Tnfrsf1a, Grb2, Ptk2, Bad, Aurka, Tymp, Tp53, Tsg101, Mmp8, Atr, Mapk1, Casp9, Nkx2-1, Casp6, Spag9, Jup, Pgm1, Arid1a,
Cdh1, Shbg, Pik3r1, Fgf1, Mir152, Cyp1a1, Msh3, Ang2, Casp3, Socs2, Tesl1, Birc5, Angpt2, Atm, Stk11, Irf1, Erap1, Cd82, Apex1, Ugt1a1, Notch4, Angpt1, Chi3l1, Atp7b, Ptges,
Rrm2, Ccnb1, Cd59b, Tesl2, Areg, Smad4, Sult1e1, Nlrp2, Afp, Bcl2l1, Cd55, Timp2, Fgf2, Nos3, Axin2, Mei1, Ghrh, Pold1, Adrb3, Pdcd10, Mcph1, Msh6, Pik3cd, Bet1l, Sfn,
Rad21, Wif1, Cdc25c, Esr1, Fgf7, Mcm4
